ATF2 (activating transcription factor 2)
Homo sapiens, ChEA3 tissue library, lymphatic

Content: genes co-expressed with the factor in samples of this tissue

Co-expressed genes (300):
MBNL1, FOXN2, WDR7, SP4, RAB8B, STAU2, G2E3, TRDMT1, MIER3, PDS5B, KAT6B, TRAF6, STAG1, TPP2, POLR2M, FRS2, N4BP2, METTL25, CCDC91, ZNF644, KIAA1143, CHIC1, MED21, TBC1D19, ATE1,
EMSY, SP3, DNAJB14, ZNF134, ZNF776, GABPA, ZFR, MARCHF7, MAPK8, PHIP, PIBF1, PRORP, ASB7, RIC8B, ERAP1, MCPH1, MORC3, PPP1R12A, ATAD1, RB1CC1, NCOA2, ELF2, CEP85L, SLFN5, ZBTB44,
MIS18BP1, CSNK1G3, ZNF654, ZNF280D, BCLAF1, EXOC4, KIF2A, UBR1, ZNF148, MED23, VWA8, TRAT1, WDR48, IKZF2, RP11-244H3.4, FANCM, DCAF17, ARPP19, CPSF2, ARID2, THEMIS, USP47, ZNF407, ALMS1, TET1,
CNOT7, SNRK, CEP350, AP5M1, TASP1, PRKCH, PLEKHM3, EPC2, ZBTB2, RCHY1, POT1, RBMXL1, NCK1, VCPIP1, CEP128, FBXO34, PPP4R3B, CLASP2, ICE2, ATAD2B, WASHC5, ZNF254, ANKRD13C, PHF3, HIPK1,
TAF2, VPS36, STXBP3, ATP11B, ADD3, SRBD1, PELI2, RAB28, POLK, HELZ, ITGA4, RB1, SLF2, RSBN1, PCMTD1, PTBP3, FBXO38, CWC22, KDM5A, CMTR2, PRDM10, SAMTOR, RFX7, CCSER2, BNIP2,
XPO4, RBL1, USP38, RBM12, GPATCH2L, DPP8, PTPN4, CEP97, ALG10B, KLHL28, SENP1, SHPRH, TMOD3, DR1, IREB2, XRN1, VEZF1, PPIP5K2, TASOR, GPR174, TRAPPC8, APLF, CCDC171, C21orf91, ANKRD36C,
ZNF28, FYTTD1, ABHD13, ZNF100, TAF9B, CBLL1, MMGT1, HMGN4, APC, ARHGEF6, ITPR2, ZKSCAN8, EPS15, TRBC1, GMCL1, THUMPD1, EXOC8, PJA2, ZBTB11, SMAD4, PIK3CA, MGA, G3BP1, TOGARAM1, RBL2,
USP37, IKZF5, TRAPPC11, ARK2N, AQR, MAPRE2, LCORL, MSH3, CEP152, REV3L, RICTOR, INTS2, CENPC, KRR1, CCDC7, TOPORS, HMG20A, NAA30, EFL1, CHD6, ANKIB1, CHD1, RAB3GAP1, FBXL4, POFUT3,
ZNF701, TRAJ22, WAPL, VPS4B, MOB1B, ZSCAN25, AP3M1, RNF169, SLAIN1, AC159540.14, MLLT10, CCSAP, ZSCAN12, LDAH, CCDC90B, SCYL2, KLHL9, PARP11, ARHGAP19, AL356053.1, PHF20L1, CRY1, NUP153, MED13, DGKE,
DDX6, SCAF11, DYRK2, ZEB1, ZSCAN26, PIK3C3, SWT1, KMT2E, ANKRD17, RBM27, CAMK4, H3C11, PDS5A, SMARCAD1, SERINC3, LYSMD3, MAP3K7, SP1, PCNX4, INVS, FGFR1OP2, ZNF260, TCF12, RAB6A, NUP50,
ZNF304, NEMP2, MATR3, ZBED6, ZNF586, PBRM1, SRPK2, DHX15, TES, ANKRD18EP, SCAI, MTMR6, HNRNPC, ARFGEF1, EFR3A, ASXL2, UBE2V2P2, LRRC8D, RLF, KRAS, GOLGA7, REST, ZNF484, NBN, ARAP2,
CRNKL1, PPP6C, CTDSPL2, RAB11FIP2, GNAI3, SACM1L, PARP4, NCBP3, KRIT1, PPP6R3, KANSL1L, ZNF800, NHLRC2, HOMEZ, FRYL, COG6, UTY, ICE1, SIN3A, API5, SUCLA2, RNF38, TRAJ9, ZNF460, CD3G
